# Ruvalcaba syndrome

Organism: Homo sapiens
Source: Enrichr library Rare Diseases GeneRIF ARCHS4 Predictions
Set type: genes associated with a disease
Resource: https://www.ncbi.nlm.nih.gov/gene/about-generif

Genes (200):
ABCA5, ADAMTS9, ADCYAP1, ADGRL2, AEN, AFF4, AGO3, ALPK2, ANKRD40, ANO5, ARHGAP28, ARHGAP42, ARHGEF12, ARID1B, BIRC6, BLTP1, BMP5, CACTIN, CCDC141, CDC27, CDC42BPA, CEP350, CFLAR, CGNL1, CICP19,
CLOCK, CNKSR3, CPE, CPEB4, CREBZF, CRYBA2, CSNK1A1, CTNNA3, CTNNB1, DDI2, DDX17, DENND4C, DMD, DNAJC10, DYRK2, EIF4B, EP300, ERO1B, EXOSC6, EYA3, FAM241A, FBN2, FERMT2, FNIP1, FRAS1,
FXYD2, FZD7, G3BP1, G6PC2, GATA6, GCG, GCNT4, HAPSTR1, HIPK3, HNRNPU, ICE1, IL17RD, INS, ITGA1, ITPRIPL2, KANSL1L, KIF13A, LAMA1, LCLAT1, LGR4, LIFR, LIN28A, LPP, LRIG2, LRIG3,
LRP6, MACF1, MARK2P8, MBTD1, MDN1, MGA, MIB1, MIER1, MOB1B, MPDZ, MYH10, MYOCD, N4BP2L2, NEBL, NEUROD1, NF1, NOPCHAP1, NPY4R, NPY4R2, NR2C2, NR3C2, NSD1, NUDT4, NUFIP2, PALS2,
PANK3, PARM1, PATJ, PCDH7, PCMTD1, PCNX1, PDE4D, PDLIM5, PEX26, PFKFB2, PHACTR2, PHKB, PIK3C2A, PKDCC, PODXL, PPP1CB, PPP1R12B, PPP1R15B, PPP1R3B, PPP1R8P1, PTAR1, PTPN13, PTPRG, PZP, QPCT,
RAB21, RAB3B, RANBP2, RBM15, RBM27, RGPD5, RHOBTB3, RIN2, RNF217, SACK1F, SAMD11, SAR1B, SBF2, SCG5, SCGN, SEC22B, SEMA5A, SFPQ, SGCD, SHISAL2B, SLC25A34, SLC30A8, SLC35F5, SLC38A2, SMAD2,
SMAD6, SMAD9, SMG1, SNX13, SP1, SPHK2, ST3GAL2, STEAP4, STRN3, SYT14, TAOK1, TEAD1, TECRL, THAP5, THUMPD1, TIAL1, TJP1, TM9SF3, TMCC3, TMED4, TMEM236, TMEM33, TNKS2, TOR1AIP2, TRIM71,
TSPYL1, TTN, TTR, UBR2, UBR3, UCN3, USF3, USP24, USP9X, VPS13A, VPS13C, VWC2, WDFY3, WNK1, XPO1, XPO4, XPO7, YAP1, ZBTB37, ZDHHC2, ZFX, ZNF483, ZNF516, ZNF562, ZYG11B
